Organism: Arabidopsis thaliana
Source: miEAA, miRBase Chromosomes mature

microRNAs (74):
- ath-miR156a-3p
- ath-miR156a-5p
- ath-miR156g
- ath-miR156j
- ath-miR159c
- ath-miR160a-3p
- ath-miR160a-5p
- ath-miR164a
- ath-miR166a-3p
- ath-miR166a-5p
- ath-miR172a
- ath-miR1886.1
- ath-miR1886.2
- ath-miR1886.3
- ath-miR319c
- ath-miR390a-3p
- ath-miR390a-5p
- ath-miR393a-3p
- ath-miR393a-5p
- ath-miR396a-3p
- ath-miR396a-5p
- ath-miR398a-3p
- ath-miR398a-5p
- ath-miR399d
- ath-miR399e
- ath-miR399f
- ath-miR403-3p
- ath-miR403-5p
- ath-miR405a
- ath-miR407
- ath-miR408-3p
- ath-miR408-5p
- ath-miR416
- ath-miR417
- ath-miR5012
- ath-miR5013
- ath-miR5016
- ath-miR5019
- ath-miR5020c
- ath-miR5021
- ath-miR5595a
- ath-miR5632-3p
- ath-miR5632-5p
- ath-miR5637
- ath-miR5639-3p
- ath-miR5639-5p
- ath-miR5642b
- ath-miR5646
- ath-miR5650
- ath-miR5655
- ath-miR5662
- ath-miR5995b
- ath-miR778
- ath-miR779.1
- ath-miR779.2
- ath-miR8121
- ath-miR8167a
- ath-miR8168
- ath-miR8170-3p
- ath-miR8170-5p
- ath-miR8171
- ath-miR8175
- ath-miR8180
- ath-miR825
- ath-miR831-3p
- ath-miR831-5p
- ath-miR836
- ath-miR840-3p
- ath-miR840-5p
- ath-miR844-3p
- ath-miR844-5p
- ath-miR855
- ath-miR862-3p
- ath-miR862-5p

microRNA set: Chromosome 2
